Brain Channelopathies
Homo sapiens, PanelApp Australia gene panels (green: diagnostic grade; amber: borderline; red: low evidence)

This panel was developed by and is maintained by VCGS. Brain channelopathies typically cause episodes of neurological dysfunction including a combination of ataxia, dystonia, abnormal extra movements, leg stiffness, weakness, headache and nausea. The episodes can last a few minutes or hours. Some patients have a primary headache in the form of hemiplegic migraine. The Alternating Hemiplegia_Hemiplegic Migraine, Paroxysmal Dyskinesia, Ataxia and Dystonia panels may be considered where the clinical presentation is less clearly indicative of a brain channelopathy. This panel has been compared against the Genomics England 'Brain Channelopathy' panel with all discordances resolved and reciprocal feedback provided to Genomics England PanelApp, 20/8/20.

Parent terms: is a Neurology and neurodevelopmental disorders

Genes on the panel (22):
- ADCY5 (adenylate cyclase 5): green, (both monoallelic and biallelic; Dyskinesia, familial, with facial myokymia, MIM# 606703; MONDO:0011707) PMID:22782511 PMID:24700542
- ATP1A2 (ATPase Na+/K+ transporting subunit alpha 2): green, (monoallelic; Alternating hemiplegia of childhood 1, MIM# 104290) PMID:15174025 PMID:15286158
- ATP1A3 (ATPase Na+/K+ transporting subunit alpha 3): green, (monoallelic; ATP1A3-associated neurological disorder, MONDO:0700002)
- ATP7B (ATPase copper transporting beta): green, (biallelic; Wilson disease, MIM# 277900)
- CACNA1A (calcium voltage-gated channel subunit alpha1 A): green, (monoallelic; Episodic ataxia, type 2 MIM#108500)
- CACNA1S (calcium voltage-gated channel subunit alpha1 S): red, (monoallelic; Hypokalemic periodic paralysis, type 1, MIM# 170400) PMID:11591859
- CACNB4 (calcium voltage-gated channel auxiliary subunit beta 4): amber, (monoallelic; Episodic ataxia, type 5, MIM#613855) PMID:10762541 PMID:9628818
- GLRA1 (glycine receptor alpha 1): green, (both monoallelic and biallelic; Hyperekplexia 1, MIM# 149400) PMID:8298642 PMID:16832093
- GLRB (glycine receptor beta): green, (biallelic; Hyperekplexia 2, MIM# 614619) PMID:21391991 PMID:11929858
- KCNA1 (potassium voltage-gated channel subfamily A member 1): green, (monoallelic; Episodic ataxia/myokymia syndrome, MIM# 160120) PMID:11026449
- KCNJ2 (potassium inwardly rectifying channel subfamily J member 2): green, (monoallelic; Andersen syndrome, MIM# 170390) PMID:16217063 PMID:16571646
- KCNMA1 (potassium calcium-activated channel subfamily M alpha 1): green, (monoallelic; Paroxysmal nonkinesigenic dyskinesia, 3, with or without generalized epilepsy, MIM# 609446) PMID:15937479 PMID:26195193
- KCNQ2 (potassium voltage-gated channel subfamily Q member 2): green, (monoallelic; Myokymia, MIM# 121200; Seizures, benign neonatal, 1, MIM# 121200)
- KCNQ3 (potassium voltage-gated channel subfamily Q member 3): green, (monoallelic; Seizures, benign neonatal, 2, MIM# 121201) PMID:33337327
- PNKD (PNKD metallo-beta-lactamase domain containing): green, (monoallelic; Paroxysmal nonkinesigenic dyskinesia 1, MIM# 118800) PMID:15496428
- PRRT2 (proline rich transmembrane protein 2): green, (both monoallelic and biallelic; PRRT2-associated paroxysmal movement disorder MONDO:0100556) PMID:33126500
- SCN1A (sodium voltage-gated channel alpha subunit 1): green, (monoallelic; Dravet syndrome 607208; Epilepsy, generalized, with febrile seizures plus, type 2 604403)
- SCN8A (sodium voltage-gated channel alpha subunit 8): green, (monoallelic; Myoclonus, familial, 2, MIM# 618364; epilepsy) PMID:29726066 PMID:27098556
- SLC1A3 (solute carrier family 1 member 3): green, (monoallelic; Episodic ataxia, type 6 MIM#612656) PMID:16116111 PMID:23107647
- SLC2A1 (solute carrier family 2 member 1): green, (monoallelic; GLUT1-deficiency syndrome, MONDO:0000188; Dystonia 9 601042) PMID:32913944
- SLC6A5 (solute carrier family 6 member 5): green, (both monoallelic and biallelic; Hyperekplexia 3, MIM# 614618) PMID:31604777 PMID:30847549
- SPR (sepiapterin reductase): green, (biallelic; Dystonia, dopa-responsive, due to sepiapterin reductase deficiency 612716) PMID:22522443 PMID:16650784
